# mitochondrial pyruvate carrier deficiency

Organism: Mus musculus
Source: Alliance of Genome Resources disease annotations
Evidence codes: IEA electronic annotation

A mitochondrial metabolism disease that is characterized by delayed psychomotor development and lactic acidosis with a normal lactate/pyruvate ratio resulting from impaired mitochondrial pyruvate oxidation and has material basis in homozygous mutation in the BRP44L gene on chromosome 6q27.

Associated genes (1):
- Mpc1 (mitochondrial pyruvate carrier 1): implicated via orthology, IEA based on MPC1 (Hsa), Mpc1 (Dme)

Identifier: DOID:0080363
Synonyms: MPC1-RELATED CONDITION; MPYCD
Parent terms: is a autosomal recessive disease; is a lactic acidosis; is a mitochondrial metabolism disease; is a Pyruvate Metabolism, Inborn Errors; is a Psychomotor Disorders
